Human parechovirus RNA-dependent RNA polymerase 3D (gene: polyprotein)
Homo sapiens, Enrichr library Virus-Host PPI P-HIPSTer 2020

Set type: human proteins that interact, or are predicted to interact, with a virus or viral protein
Resource: http://phipster.org/

Genes (23):
APP, BAG3, BRCA1, CDK2, CUL1, EGFR, ELAVL1, FN1, GRB2, GSK3B, NPM1, PSMD4, RB1, SFN, STAT3, TP53, TRIB3, VCAM1, YWHAB, YWHAG, YWHAH, YWHAQ, YWHAZ
